MP_DECREASED_TOTAL_FAT_PAD_WEIGHT
Mus musculus, MSigDB 2026.2.Mm, Mammalian Phenotype Ontology

less than average weight of the fat pads

Exact source: MP:0008907

Members (19):
- Adipoq (adiponectin, C1Q and collagen domain containing)
- Agr2 (anterior gradient 2)
- Atf4 (activating transcription factor 4)
- Chaserr (CHD2 adjacent suppressive regulatory RNA)
- Eif3m (eukaryotic translation initiation factor 3, subunit M)
- Foxp2 (forkhead box P2)
- G0s2 (G0/G1 switch gene 2)
- Gpat3 (glycerol-3-phosphate acyltransferase 3)
- Jund (jun D proto-oncogene, AP-1 transcription factor subunit)
- Npy (neuropeptide Y)
- Pde10a (phosphodiesterase 10A)
- Plin1 (perilipin 1)
- Pparg (peroxisome proliferator activated receptor gamma)
- Prcp (prolylcarboxypeptidase (angiotensinase C))
- Ptgs2 (prostaglandin-endoperoxide synthase 2)
- Rbl1 (RB transcriptional corepressor like 1)
- Slurp2 (secreted Ly6/Plaur domain containing 2)
- Sprtn (SprT-like N-terminal domain)
- Zfp217 (zinc finger protein 217)
